Organism: Danio rerio
Source: Gene Ontology annotations
Aspect: biological process
Evidence codes: IEA electronic annotation; IMP mutant phenotype

Genes annotated directly (6):
- jak3 (Janus kinase 3 (a protein tyrosine kinase, leukocyte)): acts upstream of or within, IMP PMID:26590317; IMP PMID:35622134; IMP PMID:36291730
- rag2 (recombination activating gene 2): acts upstream of or within, IMP PMID:25042784
- sart3 (spliceosome associated factor 3, U4/U6 recycling protein): acts upstream of or within, IMP PMID:18729230
- akap10 (A-kinase anchoring protein 10): acts upstream of or within, IMP PMID:25010335
- stat5a (signal transducer and activator of transcription 5a): acts upstream of or within, IMP PMID:16459186
- relb (RELB proto-oncogene, NF-kB subunit): involved in, IEA

Further genes annotated to more specific terms (29):
- gemin5 (gem nuclear organelle associated protein 5)
- snapc3 (small nuclear RNA activating complex, polypeptide 3)
- prkdc (protein kinase, DNA-activated, catalytic subunit)
- pak1 (p21 protein (Cdc42/Rac)-activated kinase 1)
- slc39a7 (solute carrier family 39 member 7)
- agtpbp1 (ATP/GTP binding carboxypeptidase 1)
- rpl10a (ribosomal protein L10a)
- eps15l1b (epidermal growth factor receptor pathway substrate 15 like 1b)
- chtf18 (CTF18, chromosome transmission fidelity factor 18 homolog (S. cerevisiae))
- rabl3 (RAB, member of RAS oncogene family-like 3)
- batf (basic leucine zipper ATF-like transcription factor)
- ikzf1 (IKAROS family zinc finger 1 (Ikaros))
- si:ch73-40a2.1 (si:ch73-40a2.1)
- slc39a6 (solute carrier family 39 member 6)
- kita (KIT proto-oncogene, receptor tyrosine kinase a)
- dnmt1 (DNA methyltransferase 1)
- il7r (interleukin 7 receptor)
- chd7 (chromodomain helicase DNA binding protein 7)
- cftr (CF transmembrane conductance regulator)
- runx1 (RUNX family transcription factor 1)
- cd79b (CD79b molecule, immunoglobulin-associated beta)
- upf1 (UPF1 RNA helicase and ATPase)
- gpr183a (G protein-coupled receptor 183a)
- rag1 (recombination activating 1)
- cd79a (CD79a molecule, immunoglobulin-associated alpha)
- ptger4a (prostaglandin E receptor 4 (subtype EP4) a)
- jak1 (Janus kinase 1)
- kitb (KIT proto-oncogene, receptor tyrosine kinase b)
- lsm8 (LSM8 homolog, U6 small nuclear RNA associated)

GO term: lymphocyte differentiation
The process in which a relatively unspecialized precursor cell acquires specialized features of a lymphocyte. A lymphocyte is a leukocyte commonly found in the blood and lymph that has the characteristics of a large nucleus, a neutral staining cytoplasm, and prominent heterochromatin.
Identifier: GO:0030098
Synonyms: lymphocyte cell differentiation; lymphocytic blood cell differentiation
Parent terms: is a lymphocyte activation; is a mononuclear cell differentiation
Child terms with annotated genes: natural killer cell differentiation (3); B cell differentiation (12); T cell differentiation (24)
